Organism: Danio rerio
Source: ZFIN single-gene phenotypes, by affected structure or process
Aspect: biological process

Genes whose perturbation gives this phenotype (19):
- actn2b (actinin, alpha 2b): (disrupted) AB + MO2-actn2b ZDB-PUB-120125-17
- bmp2b (bone morphogenetic protein 2b): (disrupted) AB + MO3-bmp2b ZDB-PUB-070330-16
- hsp90aa1.1 (heat shock protein 90 alpha family class A member 1, tandem duplicate 1): (disrupted) hsp90aa1.1<u45/u45> ZDB-PUB-080227-11
- dpf3 (double PHD fingers 3): (disrupted) WT + MO1-dpf3 ZDB-PUB-080908-6
- flncb (filamin C, gamma b (actin binding protein 280)): (disrupted) WT + MO2-flncb + MO4-tp53 ZDB-PUB-161224-6
- tnni2a.4 (troponin I type 2a (skeletal, fast), tandem duplicate 4): (disrupted) tnni2a.4<sa58/sa58> ZDB-PUB-110124-2
- ttn.2 (titin, tandem duplicate 2): (disrupted) ttn.2<uw3/uw3> (AB) ZDB-PUB-091023-70
- lama2 (laminin subunit alpha 2): (onset quality) lama2<teg15a/teg15a> ZDB-PUB-191123-8
- hspg2 (heparan sulfate proteoglycan 2): (disrupted) WT + MO2-hspg2 ZDB-PUB-080429-1
- orai1b (ORAI calcium release-activated calcium modulator 1b): (decreased process quality) WT + MO2-orai1b ZDB-PUB-120207-7
- hspb7 (heat shock protein family B (small) member 7): (disrupted) hspb7<wcm3/wcm3> ZDB-PUB-180115-2
- tnnt2c (troponin T2c, cardiac): (disrupted) WT + MO1-tnnt2c ZDB-PUB-110124-2
- flii (FLII actin remodeling protein): (process quality) flii<mi372/mi372> ZDB-PUB-110523-19
- ninj1 (ninjurin 1): (disrupted) AB/TU + MO1-ninj1 ZDB-PUB-190516-22
- smyd2a (SET and MYND domain containing 2a): (disrupted) WT + MO1-smyd2a ZDB-PUB-120727-22; (disrupted) WT + MO2-smyd2a ZDB-PUB-120727-22
- mef2aa (myocyte enhancer factor 2aa): (disrupted) AB + MO1-mef2aa ZDB-PUB-050823-2
- selenon (selenoprotein N): (disrupted) WT + MO5-selenon + MO6-selenon ZDB-PUB-080826-31
- rbm24a (RNA binding motif protein 24a): (disrupted) WT + MO4-rbm24a ZDB-PUB-120223-14
- inpp5ka (inositol polyphosphate-5-phosphatase Ka): (disrupted) AB + MO3-inpp5ka ZDB-PUB-170214-14; (disrupted) AB + MO2-inpp5ka ZDB-PUB-170214-14

Phenotype: sarcomere organization
The myofibril assembly process that results in the organization of muscle actomyosin into sarcomeres. The sarcomere is the repeating unit of a myofibril in a muscle cell, composed of an array of overlapping thick and thin filaments between two adjacent Z discs.
Identifier: GO:0045214
Synonyms: sarcomere alignment; sarcomere organisation
Parent terms: is a actomyosin structure organization; part of myofibril assembly
